Organism: Homo sapiens
Source: Enrichr library PFOCR Pathways 2023
Set type: genes read from a pathway figure of a published paper
Resource: https://pfocr.wikipathways.org/

Genes (11):
- BMP6 (bone morphogenetic protein 6)
- EPO (erythropoietin)
- EPOR (erythropoietin receptor)
- ERFE (erythroferrone)
- HAMP (hepcidin antimicrobial peptide)
- HP (haptoglobin)
- HPR (haptoglobin-related protein)
- IL6R (interleukin 6 receptor)
- JAK2 (Janus kinase 2)
- SMAD4 (SMAD family member 4)
- STAT3 (signal transducer and activator of transcription 3)

Gene set: PMC7585830 F3
Study: PMC7585830
